Set: LRRK2
Species: Homo sapiens
Database: Harmonizome dataset PhosphoSitePlus Substrates of Kinases
Description: leucine-rich repeat kinase 2. This gene is a member of the leucine-rich repeat kinase family and encodes a protein with an ankryin repeat region, a leucine-rich repeat (LRR) domain, a kinase domain, a DFG-like motif, a RAS domain, a GTPase domain, a MLK-like domain, and a WD40 domain. The protein is present largely in the cytoplasm but also associates with the mitochondrial outer membrane. Mutations in this gene have been associated with Parkinson disease-8. [provided by RefSeq, Jul 2008] (NCBI Entrez Gene Database, 120892)
Link: http://www.ncbi.nlm.nih.gov/gene/120892
Set type: kinase
Association: substrate-kinase associations from low-throughput or high-throughput phosphoproteomics data
Measurement: association by data aggregation

Genes (10):
- RAB5B (RAB5B, member RAS oncogene family)
- RPS11 (ribosomal protein S11)
- EZR (ezrin)
- AKT1 (AKT serine/threonine kinase 1)
- RDX (radixin)
- MSN (moesin)
- RPS15 (ribosomal protein S15)
- MAPT (microtubule associated protein tau)
- SNAPIN (SNAP associated protein)
- LRRK2 (leucine rich repeat kinase 2)
